KLF8 (Homo sapiens): relations recorded in MSigDB transcription factor motif sets

KLF8 has its expression controlled by CDC5L; FOXO4; LEF1; NHLH1; NKX2-1; NR3C1; PAX4; REPIN1; TAL1; TCF3; TCF4.